PFOCR Pathway Figure Associations 2024
Organism: Homo sapiens
Source: Harmonizome
Sets of genes/proteins extracted from pathway figures in research publications using optical character recognition, updated for 2024

## PMC11087106__F7
High-dose Vitamin C injection ameliorates against sepsis-induced myocardial injury by anti-apoptosis, anti-inflammatory and pro-autophagy through regulating MAPK, NFKB and PI3K/AKT/mTOR signaling pathways in rats (Pathway Figure Optical Character Recognition, )
Genes: BAX, MTOR, TNF

## PMC2593123__F1
A simplified schematic of the core left-right signaling pathway in the e8.5 (6 somite) mouse embryo (Pathway Figure Optical Character Recognition, )
Genes: LEFTY1, LEFTY2, NODAL

## PMC11126064__F8
Hepatoprotective Effects of Allicin on Carbon Tetrachloride-Induced Acute Liver Injury in Mice by Inhibiting Oxidative Stress, Inflammation, and Apoptosis (Pathway Figure Optical Character Recognition, )
Genes: BAX, CAT, NQO1, TNF

## PMC10883245__F8
DOCK7 in EVs mediates intercellular communication between TAMs and CRC cells (Pathway Figure Optical Character Recognition, )
Genes: ABCA1, DOCK7, FOXO1

## PMC2593566__F3
JAK/STAT signaling pathway and SARS-CoV (Pathway Figure Optical Character Recognition, )
Genes: IRF9, JAK1, STAT1, STAT2

## PMC2215765__F1
Schematic overview of the LPS TLR4 signaling pathway (Pathway Figure Optical Character Recognition, )
Genes: CD14, IL1B, IRF3, LBP, MYD88, TNF

## PMC10942825__F6
Signaling pathways of DUSP22 in EndMT (Pathway Figure Optical Character Recognition, )
Genes: CDH5, DUSP22, SMAD2, SMAD3

## PMC10503159__F9
Proposed model depicting the possible mechanism of bta-miR-223 on mediating inflammatory injuries and oxidative stress via regulation of NLRP3 inflammasome and Keap1/Nrf2 pathway (Pathway Figure Optical Character Recognition, )
Genes: KEAP1, NLRP3, TLR4

## PMC10558228__F5
Targeting inflammatory signaling pathways with drugs shows promise in AD treatment (Pathway Figure Optical Character Recognition, )
Genes: APP, C6, NLRP3, STAT3

## PMC1133795__F3
Functions of NFKB1 and NFKB2 in immune cell biology (Pathway Figure Optical Character Recognition, )
Genes: LTA, LTB, RELA, RELB

## PMC2814543__F4
Nutrient sensing and inflammation in metabolic diseases (Pathway Figure Optical Character Recognition, )
Genes: MTOR, RHEB, SOCS3, TNF, TSC2

## PMC2912554__F6
Tumor suppressor pathways control Mdm2 function (Pathway Figure Optical Character Recognition, )
Genes: CDK4, CDK6, MDM2, SMAD2, SMAD3

## PMC10531058__F1
Lnc-RNAs in the Pathogenesis and Development of Diabetic Retinopathy (Pathway Figure Optical Character Recognition, )
Genes: IRS1, MTOR

## PMC10750287__F4
Cross-Communication of Cuproptosis and Regulated Cell Death in Human Pathophysiology (Pathway Figure Optical Character Recognition, )
Genes: CASP1, CASP3, CASP8, GSDMD, NLRC4, NLRP3

## PMC10418941__F4
LSCs mechanism that employs fat as fuel (Pathway Figure Optical Character Recognition, )
Genes: ALOX5, NANOG, SOX2

## PMC2820587__F3
AURKA interactions (Pathway Figure Optical Character Recognition, )
Genes: AURKA, BAX, CCND1, CLDN1, CTNNB1, MDM2

## PMC11061161__F3
Amino acid metabolism modulates T cell survival and lineage commitment (Pathway Figure Optical Character Recognition, )
Genes: CD4, MTOR, TH

## PMC10860311__F1
Ovarian clear cell cancer carcinogenesis (Pathway Figure Optical Character Recognition, )
Genes: ARID1A, PIK3CA, PTEN

## PMC2774487__F2
Pathway showing genes involved in Parkinson's disease (Courtesy: KEGG pathway) (Pathway Figure Optical Character Recognition, )
Genes: CASP9, HTRA2, SNCA, TH

## PMC10886137__F5
Glycolysis pathway of filefish upon Cd exposure (Pathway Figure Optical Character Recognition, )
Genes: ENO1, ENO2, GAPDH, GCK, HK2, TPI1

## PMC10740933__F3
(Left) Initial biosynthetic pathway for the formation of a lipofuscin fluorophore A2E in photoreceptor outer segment (OS) and its structure as a component of lipofuscin (LF) in the RPE cell (Pathway Figure Optical Character Recognition, )
Genes: ATR, RPE

## PMC20445__F6
Schematic diagram showing steps in the signaling pathway by which P (Pathway Figure Optical Character Recognition, )
Genes: CFTR, LBP, PPY, SRC

## PMC10838060__F2
cGAS-STING pathway and the NFKB pathway (Pathway Figure Optical Character Recognition, )
Genes: ATM, TBK1, TRAF6, TRIM32, TRIM5, ULK1

## PMC2635127__F1
Erk non-Smad pathway (Pathway Figure Optical Character Recognition, )
Genes: GRB2, SMAD3, SMAD4

## PMC2581770__F3
TNFR and LTBR signaling pathways for NFKB activation (Pathway Figure Optical Character Recognition, )
Genes: LTBR, RELA, RELB

## PMC11005242__F7
GLUT3-mediated cigarette smoke-induced epithelial-mesenchymal transition in chronic obstructive pulmonary disease through the NF-kB/ZEB1 pathway (Pathway Figure Optical Character Recognition, )
Genes: CDH1, ZEB1

## PMC2291295__F2
Keratinocyte Apoptosis in Epidermal Development and Disease (Pathway Figure Optical Character Recognition, )
Genes: BAD, EGF, EGFR, HGF, NGF

## PMC1622889__F1
Anti-apoptosis of families of HSPs (Pathway Figure Optical Character Recognition, )
Genes: BAX, BCL2, BOK, FASLG

## PMC10311107__F7
Metabolic and transcriptomic analyses elucidate a novel insight into the network for biosynthesis of carbohydrate and secondary metabolites in the stems of a medicinal orchid Dendrobium nobile (Pathway Figure Optical Character Recognition, )
Genes: COMT, DDC, PAH

## PMC2757293__F2
Innate immune evasion by hepatitis C virus and West Nile virus (Pathway Figure Optical Character Recognition, )
Genes: IRF3, JAK1, STAT1, TRAF3, TYK2

